# GO0009395 phospholipid catabolic process

Organism: Mus musculus
Source: miEAA, miRWalk GO mature

microRNAs (2):
mmu-miR-124-3p, mmu-miR-223-3p
